Compound: (S)-Thalidomide
Species: Homo sapiens
Database: Probes & Drugs

Targets (5):
- CYP1A2 (cytochrome P450 family 1 subfamily A member 2): biochemical pActivity 4.7
- TDP1 (tyrosyl-DNA phosphodiesterase 1): biochemical pActivity 4.8
- CRBN (cereblon): biochemical pActivity 5.0
- AMPC: biochemical pActivity 6.45
- TSHR (thyroid stimulating hormone receptor): biochemical pActivity 5.4
